Relations of Homo sapiens SPG11 in curated interaction databases, through Pathway Commons

SPG11 interacts with ABI1 (BioGRID) [PMID 33961781]; ABI2 (BioGRID) [PMID 33961781]; ALDOA (IntAct); ANXA7 (IntAct); AP2M1 (IntAct) [PMID 36096339]; AP5B1 (BioGRID) [PMID 33961781]; AP5M1 (IntAct/BioGRID) [PMID 26186194, 28514442, 33961781]; AP5S1 (BioGRID) [PMID 33961781]; AP5Z1 (BioGRID) [PMID 33961781]; ARHGEF6 (IntAct); ARIH2 (IntAct); ATXN10 (IntAct); BAG2 (BioGRID) [PMID 33961781]; BBS2 (BioGRID) [PMID 33961781]; BLZF1 (IntAct); BRK1 (BioGRID) [PMID 33961781]; BTRC (IntAct); CARS2 (IntAct); CASP2 (IntAct); CD247 (IntAct) [PMID 24502978]; CHN1 (IntAct); CHPF (IntAct); CLU (IntAct); COG2 (IntAct); COPS4 (IntAct).
SPG11 interacts with COQ9 (IntAct); CREBZF (IntAct); CRYL1 (IntAct/BioGRID) [PMID 28514442, 33961781]; CXCR4 (BioGRID) [PMID 33961781]; CYFIP2 (BioGRID) [PMID 33961781]; D2HGDH (BioGRID) [PMID 33961781]; DAAM2 (IntAct); DCAF10 (BioGRID) [PMID 33961781]; DCTN1 (IntAct); DHFR (BioGRID) [PMID 33961781]; DMAP1 (IntAct); DNAJC7 (IntAct/BioGRID) [PMID 33957083]; DNM1 (IntAct) [PMID 29949766]; DUSP16 (BioGRID) [PMID 33961781]; EEF1AKMT2 (BioGRID) [PMID 33961781]; EEF1AKMT3 (BioGRID) [PMID 33961781]; EEF1D (IntAct); EID2 (IntAct); EIF3L (IntAct); ENC1 (IntAct); EP400 (IntAct); EPB41L1 (IntAct); EXOC7 (IntAct); F11 (IntAct); FBXO9 (IntAct).
SPG11 interacts with FIS1 (BioGRID) [PMID 33961781]; FPR1 (BioGRID) [PMID 33961781]; FRY (IntAct); FTH1 (IntAct); GNB1 (IntAct) [PMID 36096339]; GOLPH3 (IntAct); GPI (IntAct); GPR17 (BioGRID) [PMID 33961781]; GPR182 (BioGRID) [PMID 33961781]; GPR45 (BioGRID) [PMID 33961781]; H2AP (BioGRID) [PMID 33961781]; HCST (BioGRID) [PMID 33961781]; HIPK2 (IntAct); IFI30 (IntAct); IFT172 (IntAct); INF2 (BioGRID) [PMID 33961781]; KALRN (IntAct); KCNAB2 (IntAct); KCTD9 (IntAct); KDM5D (IntAct); LAMP2 (BioGRID) [PMID 34079125]; LAMTOR1 (BioGRID) [PMID 34079125]; LDHA (IntAct); LINC01587 (BioGRID) [PMID 28514442, 33961781]; MAP3K11 (IntAct).
SPG11 interacts with MCF2L2 (IntAct); MICAL1 (IntAct) [PMID 36096339]; MKRN3 (IntAct); MOAP1 (IntAct); MORF4L2 (IntAct); MYC (BioGRID) [PMID 35013218]; MYCBP2 (IntAct); NCKAP1 (BioGRID) [PMID 33961781]; NEFL (IntAct); NPAS1 (BioGRID) [PMID 33961781]; NPTN (BioGRID) [PMID 33961781]; PBXIP1 (IntAct); PCYT1A (BioGRID) [PMID 33961781]; PDK2 (IntAct); PDS5B (IntAct); PIK3CB (IntAct); PLEKHG7 (BioGRID) [PMID 33961781]; PPP1R15B (IntAct) [PMID 36096339]; PPP4R3B (IntAct); PPP6R2 (IntAct); PRC1 (BioGRID) [PMID 31586073]; PSMD2 (IntAct); QKI (BioGRID) [PMID 33961781]; RAB7A (BioGRID) [PMID 34432599]; RAB9A (BioGRID) [PMID 34079125].
SPG11 interacts with RAC1 (IntAct) [PMID 36096339]; RACK1 (IntAct) [PMID 36096339]; RALGAPA1 (IntAct); RECQL4 (BioGRID) [PMID 29229926]; RHOG (IntAct) [PMID 36096339]; RNF31 (IntAct); RPS11 (IntAct) [PMID 36096339]; RPS7 (IntAct) [PMID 36096339]; SERTAD3 (IntAct/BioGRID) [PMID 25416956]; SMARCE1 (IntAct); SNAP25 (IntAct) [PMID 36096339]; SNX6 (BioGRID) [PMID 33961781]; SPARCL1 (IntAct); SPG7 (IntAct); SPRYD4 (BioGRID) [PMID 33961781]; SPTAN1 (IntAct); SPTBN1 (IntAct); SRGAP2 (IntAct); TIAM1 (IntAct); TOMM70 (IntAct); TP53BP1 (IntAct); TRIP12 (IntAct); TTC8 (IntAct); TUBB4A (IntAct); TUSC2 (BioGRID) [PMID 33961781].
SPG11 interacts with UBR4 (IntAct); USP14 (IntAct); USP8 (IntAct); VCPIP1 (IntAct/BioGRID) [PMID 33961781]; VIPR2 (IntAct/BioGRID) [PMID 28514442, 33961781]; VIRMA (BioGRID) [PMID 29507755]; VPS8 (IntAct); WASF2 (BioGRID) [PMID 33961781]; YWHAB (IntAct) [PMID 36096339]; YWHAE (IntAct) [PMID 36096339]; YWHAG (IntAct) [PMID 36096339]; YWHAH (IntAct) [PMID 36096339]; YWHAQ (IntAct) [PMID 36096339]; YWHAZ (IntAct) [PMID 36096339]; ZC3H7A (BioGRID) [PMID 29395067]; ZFYVE26 (IntAct); ZHX1-C8orf76 (BioGRID) [PMID 33961781]; ZNF821 (IntAct); ZSWIM8 (IntAct).
SPG11 is in a complex with AP5B1 (CORUM) [PMID 23825025]; AP5M1 (CORUM) [PMID 23825025]; AP5S1 (CORUM) [PMID 23825025]; AP5Z1 (CORUM) [PMID 23825025]; ZFYVE26 (CORUM) [PMID 23825025].